FBXL3
Homo sapiens, miEAA, miRTarBase mature

microRNAs (37):
hsa-let-7a-2-3p hsa-let-7c-3p hsa-let-7g-3p hsa-miR-186-5p hsa-miR-18a-5p hsa-miR-18b-5p hsa-miR-190a-3p hsa-miR-196a-3p hsa-miR-203a-3p hsa-miR-221-5p hsa-miR-3128 hsa-miR-3190-5p hsa-miR-340-3p hsa-miR-340-5p hsa-miR-3672 hsa-miR-3926 hsa-miR-410-3p hsa-miR-4528 hsa-miR-4684-5p hsa-miR-4724-5p hsa-miR-4735-3p hsa-miR-4760-3p hsa-miR-4786-5p hsa-miR-4797-5p hsa-miR-493-5p
hsa-miR-548s hsa-miR-5586-3p hsa-miR-606 hsa-miR-6771-3p hsa-miR-6827-3p hsa-miR-6849-3p hsa-miR-6864-3p hsa-miR-6885-3p hsa-miR-759 hsa-miR-8073 hsa-miR-873-3p hsa-miR-93-5p
